Organism: Homo sapiens
Source: Enrichr library ARCHS4 TFs Coexp
Set type: genes whose expression correlates most with the named gene across public RNA-seq samples
Resource: http://amp.pharm.mssm.edu/archs4

Genes (299):
ABCA17P, ABI2, ABRAXAS1, AC004980.9, AC008565.1, AC010132.11, AC022182.2, AC073065.3, AC110926.4, AC114755.7, AC244489.1, ACOT6, ACOXL, ADD2, ADRA2A, AFF2, AGO3, AKAP9, ALDH1L2, ALG14, ANKRD36B, ANKRD62, ANKS1B, ANTXR2, AP002962.1,
AP006285.1, AP006285.2, APBB2, ARID1B, ARL6, ASB18, ASB3, ATP1A4, BAZ2B, BCL2L14, BEX1, BEX4, C17orf75, C2orf81, C2orf92, C4orf36, CATIP, CATSPER2, CBFA2T2, CCDC126, CCDC157, CCDC88A, CCDC90B, CCNH, CCP110,
CDKL5, CEP290, CEP41, CFAP221, CFAP97D1, CFDP1, CH17-5A7.1, CHD9, CNTNAP5, COX18, CPLANE1, CRMP1, CSNK1A1, CTD-2192J16.20, CTSLP2, CXXC4, CZIB, DAAM1, DCDC1, DENND5B, DHDDS, DISP2, DOCK8-AS1, DPYSL2, DRC8,
DZIP3, EFCAB6, EIF1B, ENPP7P10, EPB41L4A, EPC1, EPPIN, ERLEC1P1, F2RL3, FAAH, FAM110B, FAM117B, FAM197Y7, FAM221A, FBXL2, FBXO36, FBXO48, FER, FGD5, FGF12, FLJ42102, FLRT2, FNBP1L, FNBP1P1, FOXL2NB,
GABPB2, GALR1, GGNBP2, GLB1L3, GLUD1P2, GNG4, GNRHR, GTF2IRD2, GUSBP3, GYG2P1, HBS1L, HCAR1, HERC2P5, HIGD1AP16, HMGCR, HUNK, IFIT5, IFT81, IP6K2, IZUMO2, KCNV1, KCTD19, KIF18A, KIR3DX1, KLHL23,
LIAS, LIN7C, LINC00431, LPO, LRRC37A7P, LRRC49, LRRD1, LRRTM2, LYRM7, MANSC1, MAP1B, MAP2, MAPK6, MAS1, MB21D2, MCF2L2, MEAK7, MINDY2, MORF4L1, MORN3, MORN4, MPZL1, MRAP2, MRLN, MRPL42,
MSANTD3-TMEFF1, MTCO3P11, MTFR1L, MTND2P12, MTND2P8, MYCBPAP, NANOGP2, NBPF8, NEK1, NME6, NPFFR1, NPIPA8, NREP, NUDT9, NUGGC, ORC3, OTUD6A, PABPC1P11, PAX6, PBOV1, PCDHA4, PCDHA9, PCDHGA8, PCID2, PHAX,
PIGK, PIWIL1, PKD1L2, PNPT1, POU3F2, PPP1R36, PRKRA, PROKR1, PRPF39, PSTK, PTBP2, PTMAP1, RAD51D, RBM4B, RCHY1, RGS17, RIMBP2, RIMKLB, RIN2, RNFT2, RP1-102G20.4, RP1-217P22.2, RP11-123C21.2, RP11-126O22.1, RP11-290L7.5,
RP11-307A17.2, RP11-333E13.4, RP11-359H18.2, RP11-386I23.1, RP11-429P3.2, RP11-460G11.2, RP11-468O2.1, RP11-483G21.3, RP11-484L7.2, RP11-597G23.1, RP11-617J18.1, RP11-809N15.3, RP11-848P1.9, RP11-863K10.4, RPS26P52, RRN3P1, RSF1, SCN11A, SDCCAG8, SETBP1, SIGLEC8, SLC25A27, SLC30A2, SLC39A9, SLC44A5,
SMIM11B, SMIM8, SNAPC3, SRGAP1, SRP14, SSX5, STMN1, SUGT1, SUZ12P1, SYNJ2BP, TBC1D24, TEX35, THAP12P9, TMEM108, TMEM116, TMEM17, TMPRSS11BNL, TNFRSF11A, TRMT9B, TSLIG3C, TSPYL1, TSPYL3, TTLL7, TUBA1A, TUT4,
UMODL1, UQCRHL, USP26, USP31, VENTXP4, XKR9, YPEL1, ZBED8, ZBTB8B, ZC2HC1A, ZFAND4, ZFR2, ZNF133, ZNF138, ZNF154, ZNF234, ZNF268, ZNF28, ZNF300P1, ZNF382, ZNF419, ZNF431, ZNF471, ZNF486, ZNF487,
ZNF518B, ZNF566, ZNF568, ZNF583, ZNF626, ZNF66, ZNF662, ZNF665, ZNF714, ZNF766, ZNF774, ZNF793, ZNF8, ZNF804A, ZNF805, ZNF814, ZNF835, ZNF876P, ZNF883, ZNF891, ZNF91, ZNF969P, ZPBP2, ZSWIM6

Gene list: ZNF135 human tf ARCHS4 coexpression
